Disease: Heimler syndrome 2
Species: Homo sapiens
Database: GenCC gene-disease validity submissions
Identifier: MONDO:0014709

Genes (1):
- PEX6 (peroxisomal biogenesis factor 6): moderate (autosomal recessive, G2P) PMID:29676688
